Organism: Homo sapiens
Source: miEAA, miRPathDB GO Biological process mature

microRNAs (14):
hsa-miR-101-3p, hsa-miR-126-3p, hsa-miR-135a-5p, hsa-miR-152-3p, hsa-miR-155-5p, hsa-miR-19a-3p, hsa-miR-203a-3p, hsa-miR-21-5p, hsa-miR-29b-3p, hsa-miR-34a-5p, hsa-miR-424-5p, hsa-miR-543, hsa-miR-572, hsa-miR-663a

microRNA set: phosphatidylinositol phosphorylation
